Compound: ADT-OH
Species: Homo sapiens
Database: Probes & Drugs

Targets (11):
- HDAC1 (histone deacetylase 1): cellular pActivity 6.35
- HDAC9 (histone deacetylase 9): cellular pActivity 6.35
- HDAC5 (histone deacetylase 5): cellular pActivity 6.35
- HDAC2 (histone deacetylase 2): cellular pActivity 6.35
- HDAC10 (histone deacetylase 10): cellular pActivity 6.35
- HDAC3 (histone deacetylase 3): cellular pActivity 6.35
- HDAC7 (histone deacetylase 7): cellular pActivity 6.35
- HDAC4 (histone deacetylase 4): cellular pActivity 6.35
- HDAC6 (histone deacetylase 6): cellular pActivity 6.35
- HDAC8 (histone deacetylase 8): cellular pActivity 6.35
- HDAC11 (histone deacetylase 11): cellular pActivity 6.35
